# CD4+ Memory T cell:Peripheral Blood

Organism: Homo sapiens
Source: Enrichr library CellMarker Augmented 2021
Set type: marker genes of a cell type
Resource: http://biocc.hrbmu.edu.cn/CellMarker/

Genes (99):
BTLA CCR7 CD2 CD247 CD27 CD28 CD3D CD3E CD40LG CD48 CD5 CD52 CD6 CD96 CXCR3 CYTIP DOK2 EVI2B FCMR GBP5 GIMAP2 GNLY GPR174 GPR65 GZMA
GZMB GZMH GZMK HCST ICOS IGHV1OR15-1 IL16 IL24 IL2RB IL2RG IL7R ITGB7 LSP1 LTA LTB LY9 MEI1 MS4A1 NCR3 NKG7 P2RY10 PRF1 PTPRCAP PYHIN1 RASAL3
S1PR4 SASH3 SELL SELPLG SH2D1A SIRPG SIT1 SLAMF1 SLAMF6 SNX20 SP140 TAGAP TBC1D10C TBX21 TNFSF8 TRAC TRAF3IP3 TRAT1 TRAV12-1 TRAV12-2 TRAV12-3 TRAV13-1 TRAV14DV4 TRAV17 TRAV21
TRAV26-1 TRAV29DV5 TRAV4 TRAV8-2 TRAV8-6 TRAV9-2 TRBC1 TRBC2 TRBV18 TRBV19 TRBV2 TRBV29-1 TRBV3-1 TRBV4-1 TRBV5-1 TRBV5-4 TRBV6-1 TRBV6-2 TRBV6-5 TRBV7-2 TRBV7-9 TRBV9 UBASH3A ZAP70
